SLC22A23
Homo sapiens, miEAA, NPInter mature

microRNAs (27):
hsa-miR-106a-3p, hsa-miR-106b-3p, hsa-miR-138-2-3p, hsa-miR-142-3p, hsa-miR-17-3p, hsa-miR-20a-3p, hsa-miR-20b-3p, hsa-miR-302a-3p, hsa-miR-302b-3p, hsa-miR-302c-3p, hsa-miR-302d-3p, hsa-miR-302e, hsa-miR-3202, hsa-miR-372-3p, hsa-miR-373-3p, hsa-miR-378a-5p, hsa-miR-519d-3p, hsa-miR-520a-3p, hsa-miR-520b-3p, hsa-miR-520c-3p, hsa-miR-520d-3p, hsa-miR-520e-3p, hsa-miR-520f-3p, hsa-miR-526b-3p, hsa-miR-5590-3p,
hsa-miR-93-3p, hsa-miR-936
